Organism: Saccharomyces cerevisiae S288C
Source: Alliance of Genome Resources disease annotations
Evidence codes: IEA electronic annotation

Associated genes (1):
- VPS33 (tethering complex ATP-binding subunit VPS33): implicated via orthology, IEA based on VPS33A (Hsa)

Further genes annotated to more specific terms (1):
- CAB4 (putative pantetheine-phosphate adenylyltransferase)

Disease: mucopolysaccharidosis
A lysosomal storage disease that involves the accumulation of glycosaminoglycans in the tissues and their excretion in the urine.
Identifier: DOID:12798
Synonyms: mucopolysaccharidoses
Parent terms: is a carbohydrate metabolic disorder; is a mucinoses; is a lysosomal storage disease
Child terms with annotated genes: mucopolysaccharidosis III (1)
